Organism: Homo sapiens
Source: Human Phenotype Ontology gene annotations

Genes with this phenotype in their diseases (5):
- PDE11A (phosphodiesterase 11A): Carney complex (ORPHA:1359, frequent)
- CDK4 (cyclin dependent kinase 4): melanoma, cutaneous malignant, susceptibility to, 3 (OMIM:609048)
- STK11 (serine/threonine kinase 11): familial melanoma (OMIM:155600)
- PRKAR1A (protein kinase cAMP-dependent type I regulatory subunit alpha): Carney complex (ORPHA:1359, frequent)
- BRAF (B-Raf proto-oncogene, serine/threonine kinase): familial melanoma (OMIM:155600)

Phenotype: Atypical nevi in non-sun exposed areas
Identifier: HP:0001074
Parent terms: is a Nevus
